Organism: Homo sapiens
Source: Enrichr library Virus-Host PPI P-HIPSTer 2020
Set type: human proteins that interact, or are predicted to interact, with a virus or viral protein
Resource: http://phipster.org/

Genes (108):
APP, ARHGEF4, ATM, B2M, BAG3, BOLL, BRCA1, BRD4, CD8A, CDK2, CELF1, CELF5, CELF6, CIRBP, CSNK2A1, CTNNB1, DAAM1, DAZ2, DAZ3, DIAPH1, DYNLL1, EEF2, EGFR, EIF3B, EIF3G,
EIF4B, ELAVL1, ENAH, EP300, ESR1, EVL, EWSR1, EZR, FASLG, FMNL1, FN1, GRB2, GRSF1, GSK3B, HNRNPA0, HNRNPA1, HNRNPA2B1, HNRNPA3, HNRNPC, HNRNPF, HNRNPH2, HNRNPH3, HNRNPK, HNRNPR, HSP90AA1,
IGF2BP2, IGF2BP3, ITGA4, LARP7, LILRB1, LRRK2, MSN, NPM1, NUCLEOLIN, PABPC1, PABPC4, PABPC4L, PCBP1, PFAS, PTBP1, PTBP2, PTBP3, RAVER1, RBM20, RBM25, RBM27, RBM38, RBM4, RBM45, RBM8A,
RBMS1, RBMXL3, RBMY1A1, RBMY1E, RBPMS2, RDM1, RPL24, RPS20, SART3, SF3B6, SRC, SREK1, SRPK2, SRSF1, SRSF2, SRSF5, SRSF9, STAT1, STAT3, SUMO2, SYNCRIP, SYVN1, TIAL1, TP53, TRIB3,
TRIM28, TRNAU1AP, TTN, U2AF2, UPF3A, VARS1, VCAM1, WASF1

Gene list: Human papillomavirus type 106 E2 protein
